GO term: positive regulation of auxin metabolic process
Species: Arabidopsis thaliana
Database: Gene Ontology annotations
Description: Any process that increases the frequency, rate or extent of the chemical reactions and pathways involving auxins, plant hormones that regulate aspects of plant growth.
Identifier: GO:0090355
Synonyms: positive regulation of auxin metabolism
Parent terms: is a positive regulation of hormone metabolic process; is a regulation of auxin metabolic process
Regulates: positively regulates auxin metabolic process
Child terms with annotated genes: positive regulation of auxin biosynthetic process (7)
Aspect: biological process
Evidence codes: IMP mutant phenotype

Genes annotated directly (1):
- WAT1 (Walls Are Thin 1): acts upstream of or within, IMP PMID:20497379

Further genes annotated to more specific terms (7):
- ANT (Integrase-type DNA-binding superfamily protein)
- IDD14 (indeterminate(ID)-domain 14)
- IDD16 (indeterminate(ID)-domain 16)
- LEC2 (AP2/B3-like transcriptional factor family protein)
- MEE45 (Transcriptional factor B3 family protein)
- PLC2 (phospholipase C 2)
- SGR5 (C2H2-like zinc finger protein)
